FDXACB1
Homo sapiens, miEAA, miRTarBase mature

microRNAs (44):
- hsa-miR-7106-5p
- hsa-miR-6780a-5p
- hsa-miR-4728-5p
- hsa-miR-7160-5p
- hsa-miR-6808-5p
- hsa-miR-3689c
- hsa-miR-3689d
- hsa-miR-30b-3p
- hsa-miR-6785-5p
- hsa-miR-940
- hsa-miR-6893-5p
- hsa-miR-6771-5p
- hsa-miR-6500-5p
- hsa-miR-6884-5p
- hsa-miR-3689a-3p
- hsa-miR-590-5p
- hsa-miR-4478
- hsa-miR-490-3p
- hsa-miR-6746-5p
- hsa-miR-6779-5p
- hsa-miR-149-3p
- hsa-miR-6880-5p
- hsa-miR-5197-5p
- hsa-miR-4722-5p
- hsa-miR-3192-5p
- hsa-miR-6883-5p
- hsa-miR-4633-3p
- hsa-miR-3622b-5p
- hsa-miR-1827
- hsa-miR-21-5p
- hsa-miR-665
- hsa-miR-1273h-5p
- hsa-miR-93-3p
- hsa-miR-27b-5p
- hsa-miR-6134
- hsa-miR-3689b-3p
- hsa-miR-4649-3p
- hsa-miR-3929
- hsa-miR-485-5p
- hsa-miR-4768-3p
- hsa-miR-6874-5p
- hsa-miR-6851-5p
- hsa-miR-6799-5p
- hsa-miR-7851-3p
